increased duration of protein phosphorylation during nitrogen starvation
Schizosaccharomyces pombe, PomBase single-locus phenotype annotations

A cellular process phenotype observed in the vegetative growth phase of the life cycle in which the duration of protein phosphorylation is longer than normal the cell is subject to nitrogen starvation. All phosphorylation may be affected, or only phosphorylation of specific proteins, or even specific sites within specific proteins.

Identifier: FYPO:0006345
Synonyms: increased duration of protein phosphorylation during cellular response to nitrogen starvation; prolonged protein phosphorylation during nitrogen starvation
Parent terms: is a abnormal protein phosphorylation during nitrogen starvation

Genes whose perturbation gives this phenotype (11):
- tsc2 (Rheb GAP, tuberin Tsc2): tsc2delta (deletion, Western blot assay) PMID:29199950
- iml1 (GATOR1-SEACIT GTPase activating complex subunit Iml1): iml1delta (deletion, Western blot assay) PMID:29199950; iml1delta (deletion, Western blot assay) PMID:33534698
- ned1 (lipin, phosphatidate phosphatase Ned1): ned1-264 (amino_acid_mutation, Not assayed or wild type, Western blot assay) PMID:30116786
- gtr2 (RagC/D GTPase Gtr2): gtr2delta (deletion, Western blot assay) PMID:29199950
- gtr1 (Gtr1/RagA G protein Gtr1): gtr1delta (deletion, Western blot assay) PMID:29199950; gtr1-Q61L (amino_acid_mutation, Not assayed or wild type, Western blot assay) PMID:29199950
- rhb1 (Rheb GTPase Rhb1): rhb1-V17A (amino_acid_mutation, Not assayed or wild type, Western blot assay) PMID:29199950
- pib2 (zf-FYVE type zinc finger protein and glutamine sensor Pib2): pib2delta (deletion, Western blot assay) PMID:39010328
- nem1 (Nem1-Spo7 phosphatase complex catalytic subunit Nem1): nem1delta (deletion, Western blot assay) PMID:30116786
- tsc1 (Rheb GAP, hamartin Tsc1): tsc1delta (deletion, Western blot assay) PMID:29199950
- sea3 (SEA complex subunit Sea3): sea3delta (deletion, Western blot assay) PMID:33534698
- tor2 (TORC1 serine/threonine protein kinase Tor2): tor2-E2221K (amino_acid_mutation, Not assayed or wild type, Western blot assay) PMID:29199950
